Organism: Rattus norvegicus
Source: miEAA, miRWalk GO mature

microRNAs (1):
rno-miR-1-3p

microRNA set: GO0001892 embryonic placenta development
